Organism: Saccharomyces cerevisiae S288C
Source: Gene Ontology annotations
Aspect: biological process
Evidence codes: IBA biological aspect of ancestor; IEA electronic annotation; IMP mutant phenotype

Genes annotated directly (5):
- RPS0A (40S ribosomal protein uS2 RPS0A): involved in, IMP PMID:14627813; IEA
- RPS0B (40S ribosomal protein uS2 RPS0B): involved in, IMP PMID:14627813; IEA
- RPS21A (40S ribosomal protein eS21 RPS21A): involved in, IMP PMID:14627813; IBA; IEA
- RPS21B (40S ribosomal protein eS21 RPS21B): involved in, IMP PMID:14627813; IBA; IEA
- TSR1 (small subunit rRNA maturation protein TSR1): involved in, IMP PMID:11565749

GO term: endonucleolytic cleavage to generate mature 3'-end of SSU-rRNA from (SSU-rRNA, 5.8S rRNA, LSU-rRNA)
Endonucleolytic cleavage at the 3'-end of the SSU-rRNA from an originally tricistronic rRNA transcript that contained the Small Subunit (SSU) rRNA, the 5.8S rRNA, and the Large Subunit (LSU) rRNA in that order from 5' to 3' along the primary transcript, to produce the mature end of the SSU-rRNA.
Identifier: GO:0000461
Parent terms: is a endonucleolytic cleavage of tricistronic rRNA transcript (SSU-rRNA, 5.8S rRNA, LSU-rRNA); is a rRNA 3'-end processing; part of maturation of SSU-rRNA from tricistronic rRNA transcript (SSU-rRNA, 5.8S rRNA, LSU-rRNA)
